Disease: Diamond-Blackfan anemia 13
Species: Rattus norvegicus
Database: Rat Genome Database disease ontology annotations
Description: A Diamond-Blackfan anemia that has material basis in heterozygous mutation in the RPS29 gene on chromosome 14q21.3.
Identifier: DOID:0111889
Synonyms: DBA13; RPS29-related condition; RPS29-related Diamond-Blackfan anemia
Parent terms: is a autosomal dominant disease; is a Diamond-Blackfan anemia
Evidence codes: ISO sequence orthology

Genes annotated directly (1):
- Rps29 (ribosomal protein S29): ISO from OMIM; ISO from ClinVar PMID:24829207
